proton transmembrane transporter activity
Bos taurus, Gene Ontology annotations

Enables the transfer of a proton from one side of a membrane to the other.

Identifier: GO:0015078
Synonyms: hydrogen ion transmembrane transporter activity; proton transporter activity
Parent terms: is a monoatomic cation transmembrane transporter activity
Child terms with annotated genes: 3-sulfino-L-alanine: proton, glutamate antiporter activity (2); cytochrome-c oxidase activity (7); acetylcholine:proton antiporter activity (1); quinol-cytochrome-c reductase activity (3); NADH dehydrogenase (ubiquinone) activity (22); P-type proton-exporting transporter activity (2); proton-translocating NAD(P)+ transhydrogenase activity (1); proton channel activity (29); solute:proton symporter activity (15); monoamine:proton antiporter activity (2); azole:proton antiporter activity (1); proton-transporting ATPase activity, rotational mechanism (25); metal cation:proton antiporter activity (25); chloride:proton antiporter activity (2); L-glutamate:proton antiporter activity (2); glycine:proton antiporter activity (1); gamma-aminobutyric acid:proton antiporter activity (1); polyspecific organic cation:proton antiporter activity (2)
Aspect: molecular function
Evidence codes: IBA biological aspect of ancestor; IDA direct assay; IEA electronic annotation; ISS sequence or structural similarity

Genes annotated directly (11):
- UCP1 (uncoupling protein 1): enables, IEA; IBA
- UCP3 (uncoupling protein 3): enables, IBA; IEA
- ATP6V0B (ATPase H+ transporting V0 subunit b): contributes to, IEA | enables, IEA
- ATP6V1G1 (ATPase H+ transporting V1 subunit G1): contributes to, IEA
- ATP5F1D (ATP synthase F1 subunit delta): enables, IDA PMID:1827992
- UCP2 (uncoupling protein 2): enables, ISS; IBA; IEA
- SLC25A11 (solute carrier family 25 member 11): enables, ISS; IEA
- ATP6V0D1 (ATPase H+ transporting V0 subunit d1): contributes to, IEA
- ATP6V1D (ATPase H+ transporting V1 subunit D): contributes to, IEA
- ATP6V1C1 (ATPase H+ transporting V1 subunit C1): contributes to, IEA | enables, IEA
- ATP6V1B1 (ATPase H+ transporting V1 subunit B1): enables, ISS PMID:14585495

Genes annotated directly: enables, IEA (20):
ATP5MC1, ATP5MC3, ATP8, ATP6V0C, ATP5MG, ATP5MC2, ATP5PB, LOC788745, A0AAA9S5Y6, SLC46A1, ATP5ME, ATP5PD, SLC25A14, LOC132345191, LOC101906916, ATP6V1C2, SLC4A11, A0ABI0NZB8, ATP5PF, ATP6

Further genes annotated to more specific terms (118):
A0A3Q1M7G3, A0AAA9SEY3, A0AAA9TVX6, ASIC5, ATP12A, ATP4A, ATP5F1A, ATP5F1B, ATP5F1C, ATP5F1E, ATP5MF, ATP5PO, ATP6V0A1, ATP6V0A2, ATP6V0A4, ATP6V0D2, ATP6V0E1, ATP6V0E2, ATP6V1A, ATP6V1B2, ATP6V1E1, ATP6V1E2, ATP6V1F, ATP6V1G2, ATP6V1G3,
ATP6V1H, CHP1, CLCN3, CLCN7, COX1, COX2, COX3, COX4I2, COX5A, CTNS, CYC1, CYTB, G3MZB6, HVCN1, LETM1, LOC101905465, LOC132343201, LOC132345003, LOC509911, LOC518911, MT-CO1, MT-CO3, MT-ND1, MT-ND5, ND1,
ND2, ND3, ND4, ND4L, ND5, ND6, NDUFA10, NDUFA13, NDUFAB1, NDUFB7, NDUFS1, NDUFS2, NDUFS3, NDUFS4, NDUFS7, NDUFS8, NDUFV1, NDUFV2, NNT, NOX5, OTOP1, OTOP2, OTOP3, SLC11A1, SLC15A4,
SLC16A1, SLC16A3, SLC17A6, SLC17A7, SLC18A2, SLC18A3, SLC25A12, SLC25A13, SLC25A22, SLC25A3, SLC26A11, SLC2A13, SLC30A1, SLC30A2, SLC30A3, SLC30A4, SLC30A8, SLC32A1, SLC36A1, SLC36A2, SLC38A5, SLC45A1, SLC45A3, SLC45A4, SLC47A1,
SLC47A2, SLC7A11, SLC9A1, SLC9A2, SLC9A3, SLC9A4, SLC9A5, SLC9A6, SLC9A7, SLC9A8, SLC9A9, SLC9B2, SLC9C1, SLC9D1, STING1, TCIRG1, TMEM175, UQCRFS1
